Organism: Homo sapiens
Source: Harmonizome dataset DisGeNET Gene-Disease Associations
Set type: disease
Association: gene-disease associations curated from genetic association studies
Measurement: genetic association by data aggregation from genome-wide association and other genetic association studies

Genes (12):
ADIPOQ, CASP3, CRABP2, CXCL8, GLMN, IL6, LMNA, LPIN1, NEDD8, PPARG, TNF, ZMPSTE24

Gene list: Hiv-Associated Lipodystrophy Syndrome
Link: https://www.disgenet.org/browser/0/1/0/C1136321
